Organism: Gallus gallus
Source: miEAA, miRBase Seed family mature

microRNAs (1):
gga-miR-6648-5p

microRNA set: GGAGCGU
